nuclear receptor-mediated signaling pathway
Homo sapiens, Gene Ontology annotations

The series of molecular signals initiated by a signaling molecule binding to an intracellular receptor of the nuclear receptor protein family, and ending with regulation of a downstream cellular process, e.g. transcription.

Identifier: GO:0141193
Synonyms: nuclear receptor signaling pathway
Parent terms: is a intracellular receptor signaling pathway
Child terms with annotated genes: thyroid hormone receptor signaling pathway (3); nuclear receptor-mediated steroid hormone signaling pathway (74); peroxisome proliferator activated receptor signaling pathway (9); nuclear receptor-mediated bile acid signaling pathway (2); retinoic acid receptor signaling pathway (18); vitamin D receptor signaling pathway (4)
Aspect: biological process
Evidence codes: IDA direct assay; IEA electronic annotation

Genes annotated directly (3):
- MIR613 (microRNA 613): acts upstream of negative effect, IDA (has input NR1H3; occurs in macrophage; causally upstream of negative regulation of cholesterol efflux) PMID:24751522
- PLA2G10 (phospholipase A2 group X): acts upstream of negative effect, IDA PMID:20844270
- PPARG (peroxisome proliferator activated receptor gamma): involved in, IEA

Further genes annotated to more specific terms (93):
- DAXX (death domain associated protein)
- RARG (retinoic acid receptor gamma)
- RARA (retinoic acid receptor alpha)
- SNW1 (SNW domain containing 1)
- ACTN4 (actinin alpha 4)
- SP100 (SP100 nuclear body protein)
- JAK2 (Janus kinase 2)
- NR1D1 (nuclear receptor subfamily 1 group D member 1)
- ALOXE3 (arachidonate epidermal lipoxygenase 3)
- THRB (thyroid hormone receptor beta)
- RXRA (retinoid X receptor alpha)
- MED1 (mediator complex subunit 1)
- ESR2 (estrogen receptor 2)
- NR2E1 (nuclear receptor subfamily 2 group E member 1)
- TADA3 (transcriptional adaptor 3)
- NR2C1 (nuclear receptor subfamily 2 group C member 1)
- GPER1 (G protein-coupled estrogen receptor 1)
- C1orf116 (chromosome 1 open reading frame 116)
- AR (androgen receptor)
- NCOA4 (nuclear receptor coactivator 4)
- EGLN2 (egl-9 family hypoxia inducible factor 2)
- NR2E3 (nuclear receptor subfamily 2 group E member 3)
- UBR5 (ubiquitin protein ligase E3 component n-recognin 5)
- ESR1 (estrogen receptor 1)
- PDK3 (pyruvate dehydrogenase kinase 3)
- PLPP1 (phospholipid phosphatase 1)
- PPARGC1B (PPARG coactivator 1 beta)
- VDR (vitamin D receptor)
- KDM3A (lysine demethylase 3A)
- PARK7 (Parkinsonism associated deglycase)
- CST11 (cystatin 11)
- PADI2 (peptidyl arginine deiminase 2)
- ESRRA (estrogen related receptor alpha)
- RHOXF1 (Rhox homeobox family member 1)
- RNF14 (ring finger protein 14)
- RXRB (retinoid X receptor beta)
- WBP2 (WW domain binding protein 2)
- UBE3A (ubiquitin protein ligase E3A)
- PPARD (peroxisome proliferator activated receptor delta)
- DEFA3 (defensin alpha 3)
- SCGB2A2 (secretoglobin family 2A member 2)
- CCDC62 (coiled-coil domain containing 62)
- PIM1 (Pim-1 proto-oncogene, serine/threonine kinase)
- SRC (SRC proto-oncogene, non-receptor tyrosine kinase)
- RARB (retinoic acid receptor beta)
- THRA (thyroid hormone receptor alpha)
- CALCOCO1 (calcium binding and coiled-coil domain 1)
- NR4A3 (nuclear receptor subfamily 4 group A member 3)
- NR1H2 (nuclear receptor subfamily 1 group H member 2)
- TMF1 (TATA element modulatory factor 1)
- ZDHHC7 (zDHHC palmitoyltransferase 7)
- NR3C2 (nuclear receptor subfamily 3 group C member 2)
- PHB1 (prohibitin 1)
- ESRRB (estrogen related receptor beta)
- NCOA1 (nuclear receptor coactivator 1)
- PDE3A (phosphodiesterase 3A)
- EFCAB6 (EF-hand calcium binding domain 6)
- SAFB (scaffold attachment factor B)
- ABHD2 (abhydrolase domain containing 2, acylglycerol lipase)
- OR51E2 (olfactory receptor family 51 subfamily E member 2)
- NR1H4 (nuclear receptor subfamily 1 group H member 4)
- YWHAH (tyrosine 3-monooxygenase/tryptophan 5-monooxygenase activation protein eta)
- DDX54 (DEAD-box helicase 54)
- ESRRG (estrogen related receptor gamma)
- PGRMC2 (progesterone receptor membrane component 2)
- CALR (calreticulin)
- PPARA (peroxisome proliferator activated receptor alpha)
- DDX5 (DEAD-box helicase 5)
- NCOA3 (nuclear receptor coactivator 3)
- DDX17 (DEAD-box helicase 17)
- PTF1A (pancreas associated transcription factor 1a)
- HDAC2 (histone deacetylase 2)
- RWDD1 (RWD domain containing 1)
- PMEPA1 (prostate transmembrane protein, androgen induced 1)
- POU4F2 (POU class 4 homeobox 2)
- DEFA1 (defensin alpha 1)
- NEDD4 (NEDD4 E3 ubiquitin protein ligase)
- NKX3-1 (NK3 homeobox 1)
- NR3C1 (nuclear receptor subfamily 3 group C member 1)
- TBX1 (T-box transcription factor 1)
- PGR (progesterone receptor)
- RXRG (retinoid X receptor gamma)
- PAQR8 (progestin and adipoQ receptor family member 8)
- NCOA2 (nuclear receptor coactivator 2)
- KDM4C (lysine demethylase 4C)
- ZMIZ1 (zinc finger MIZ-type containing 1)
- TRIP4 (thyroid hormone receptor interactor 4)
- RBFOX2 (RNA binding fox-1 homolog 2)
- CYP24A1 (cytochrome P450 family 24 subfamily A member 1)
- TRERF1 (transcriptional regulating factor 1)
- PAQR7 (progestin and adipoQ receptor family member 7)
- SCGB2A1 (secretoglobin family 2A member 1)
- FAM120B (family with sequence similarity 120 member B)
